Organism: Caenorhabditis elegans
Source: WormEnrichr library GO Biological Process AutoRIF Predicted zscore
Set type: genes predicted for the term from their co-expression with genes already linked to it

Genes (200):
C33D9.3, dlk-1, nhx-8, erm-1, pod-2, cah-3, ifo-1, catp-7, pmt-1, cpna-1, Y71G10AR.4, rack-1, cest-26, mct-3, eat-6, ptr-14, ads-1, T01E8.1, tep-1, klf-1, glt-4, maph-1.1, lec-1, trak-1, K02D10.1,
nep-2, hpo-34, B0303.11, F59E12.16, atn-1, T23E7.2, hyl-2, gon-2, F07A11.4, kcc-1, ncs-2, K02F3.2, egl-4, F22E12.1, F56F10.1, kola-5, gas-1, nhx-4, hrg-11.3, ZK1321.4, adt-2, Y32F6A.4, acy-3, hif-1, snf-3,
zmp-4, pcp-1, mbl-1, cdap-2, mop-25.1, ifa-1, ipla-7, rps-4, hir-1, gpd-2, pept-3, clh-1, ZK121.2, rps-11, myrf-1, scav-1, ptr-24, vha-16, aqp-7, sma-5, vha-6, pcp-3, ipgm-1, pgm-2, rpl-7,
nhl-1, dlst-1, vab-19, dnbp-1, ttr-18, act-5, pde-6, irg-7, lim-9, nkb-1, fshr-1, dhcr-24, kcc-2, mlc-1, tdo-2, tax-6, F32B5.6, csq-1, F46H5.7, zyx-1, eps-8, C34F6.10, C44H9.5, lec-3, haf-9,
srr-4, cebp-1, nrfl-1, mrp-1, par-1, rme-1, gpd-3, kin-2, Y54F10AM.8, mca-3, strt-10, unc-116, ctsa-3.1, ncx-2, hda-4, kin-1, ogdh-1, egl-8, alp-1, lev-11, vha-11, itx-1, gyg-1, dct-6, mua-6,
T19D12.6, acs-5, ace-2, math-26, srlf-32, F28C1.3, camt-1, tbc-14, F41C3.2, R09H10.5, gei-1, alh-8, rpl-18, C18B2.5, nkb-3, tyr-6, ptr-21, F46G10.2, acl-7, saeg-1, spig-11, eat-17, bar-1, glt-1, fard-1,
copb-1, ampd-1, ctsa-2, exc-15, unk-1, Y47G6A.5, sma-10, azin-1, nep-17, fbl-1, bcat-1, rskn-2, F47G3.1, abt-4, pde-4, rps-3A, ceh-18, drh-2, R07E3.1, gtl-1, rig-6, dapk-1, smp-2, rpl-4, rpl-9,
klp-4, mfsc-1, ifb-1, mxl-3, got-1.2, R31.2, haf-4, C23H3.2, ncr-1, pgp-3, nhr-27, pat-12, elo-3, ZK470.2, pes-7, ifb-2, tpi-1, Y70G10A.3, pept-1, gdh-1, nep-22, F55H12.3, ptr-8, akap-1, tub-2

Set: lipid phosphorylation (GO:0046834)
